Relations of Homo sapiens LTC4S in curated interaction databases, through Pathway Commons

LTC4S interacts with ALOX5 (BioGRID) [PMID 19233132]; ALOX5AP (BioGRID) [PMID 19233132]; CD79A (IntAct/BioGRID) [PMID 32296183]; CREB3L1 (IntAct/BioGRID) [PMID 32296183]; EBP (IntAct/BioGRID) [PMID 32296183]; FFAR3 (IntAct/BioGRID) [PMID 32296183]; FXYD3 (IntAct/BioGRID) [PMID 32296183]; GPR152 (IntAct/BioGRID) [PMID 32296183]; GPR42 (IntAct/BioGRID) [PMID 32296183]; MGST1 (BioGRID/HPRD) [PMID 8954909, 11034337]; SLC7A14 (IntAct/BioGRID) [PMID 32296183]; TMEM52B (IntAct/BioGRID) [PMID 32296183].